autoinflammation with episodic fever and immune dysregulation
Homo sapiens, GenCC gene-disease validity submissions

Identifier: MONDO:0968982

Genes (1):
- SHARPIN (SHANK associated RH domain interactor): limited (autosomal recessive, Ambry Genetics); strong (autosomal recessive, PanelApp Australia) PMID:38609546
